Organism: Rattus norvegicus
Source: Gene Ontology annotations
Aspect: biological process
Evidence codes: IEP expression pattern

Genes annotated directly (12):
- Casp12 (caspase 12): involved in, IEP PMID:25332219
- Casp2 (caspase 2): involved in, IEP PMID:16940287
- Casp3 (caspase 3): involved in, IEP PMID:25332219
- Ddit3 (DNA-damage inducible transcript 3): involved in, IEP PMID:25332219
- Dll4 (delta like canonical Notch ligand 4): involved in, IEP PMID:21209419
- Hspa5 (heat shock protein family A (Hsp70) member 5): involved in, IEP PMID:25332219
- Mmp1 (matrix metallopeptidase 1): involved in, IEP PMID:8835383
- Mmp13 (matrix metallopeptidase 13): involved in, IEP PMID:10537164
- Mmp19 (matrix metallopeptidase 19): involved in, IEP PMID:15286033
- Notch1 (notch receptor 1): involved in, IEP PMID:21209419
- Notch4 (notch receptor 4): involved in, IEP PMID:21209419
- Pla2g4a (phospholipase A2 group 4A): involved in, IEP PMID:11444430

Further genes annotated to more specific terms (3):
Robo2 Slit2 Slit3

GO term: luteolysis
The lysis or structural demise of the corpus luteum. During normal luteolysis, two closely related events occur. First, there is loss of the capacity to synthesize and secrete progesterone (functional luteolysis) followed by loss of the cells that comprise the corpus luteum (structural luteolysis). Preventing luteolysis is crucial to maintain pregnancy.
Identifier: GO:0001554
Parent terms: is a ovulation cycle process; part of female gonad development
Child terms with annotated genes: apoptotic process involved in luteolysis (3)
